Organism: Homo sapiens
Source: Harmonizome dataset CTD Gene-Disease Associations
Set type: disease
Association: gene-disease associations by manual literature curation
Measurement: association by literature curation

Genes (122):
- GNAT2 (G protein subunit alpha transducin 2)
- IL6 (interleukin 6)
- CAT (catalase)
- CASP3 (caspase 3)
- CDKN1A (cyclin dependent kinase inhibitor 1A)
- CXCL8 (C-X-C motif chemokine ligand 8)
- NUPR1 (nuclear protein 1, transcriptional regulator)
- DDIT3 (DNA damage inducible transcript 3)
- VEGFA (vascular endothelial growth factor A)
- FADS2 (fatty acid desaturase 2)
- BAX (BCL2 associated X, apoptosis regulator)
- IFNG (interferon gamma)
- ABCC3 (ATP binding cassette subfamily C member 3)
- CYP1A2 (cytochrome P450 family 1 subfamily A member 2)
- ABCB1 (ATP binding cassette subfamily B member 1)
- S100A9 (S100 calcium binding protein A9)
- CCL2 (C-C motif chemokine ligand 2)
- DUSP1 (dual specificity phosphatase 1)
- EGR1 (early growth response 1)
- IL1A (interleukin 1 alpha)
- TNF (tumor necrosis factor)
- IL1B (interleukin 1 beta)
- EFNA1 (ephrin A1)
- CYP2C9 (cytochrome P450 family 2 subfamily C member 9)
- SLC22A7 (solute carrier family 22 member 7)
- GATA3 (GATA binding protein 3)
- GDPD3 (glycerophosphodiester phosphodiesterase domain containing 3)
- MYC (MYC proto-oncogene, bHLH transcription factor)
- HSPD1 (heat shock protein family D (Hsp60) member 1)
- GADD45A (growth arrest and DNA damage inducible alpha)
- ENC1 (ectodermal-neural cortex 1)
- NR3C1 (nuclear receptor subfamily 3 group C member 1)
- KCNK1 (potassium two pore domain channel subfamily K member 1)
- ICAM1 (intercellular adhesion molecule 1)
- CYP3A4 (cytochrome P450 family 3 subfamily A member 4)
- FOS (Fos proto-oncogene, AP-1 transcription factor subunit)
- CYP2E1 (cytochrome P450 family 2 subfamily E member 1)
- VCAM1 (vascular cell adhesion molecule 1)
- SLC22A1 (solute carrier family 22 member 1)
- CYP2C19 (cytochrome P450 family 2 subfamily C member 19)
- APP (amyloid beta precursor protein)
- CLU (clusterin)
- TAGLN (transgelin)
- CASP8 (caspase 8)
- TMPRSS4 (transmembrane serine protease 4)
- PDGFA (platelet derived growth factor subunit A)
- RAB31 (RAB31, member RAS oncogene family)
- HSPA1A (heat shock protein family A (Hsp70) member 1A)
- IGF1 (insulin like growth factor 1)
- BNIP3 (BCL2 interacting protein 3)
- ITGB1 (integrin subunit beta 1)
- AGT (angiotensinogen)
- SRM (spermidine synthase)
- TP53 (tumor protein p53)
- PRL (prolactin)
- LRRN1 (leucine rich repeat neuronal 1)
- FABP1 (fatty acid binding protein 1)
- JUN (Jun proto-oncogene, AP-1 transcription factor subunit)
- GCLM (glutamate-cysteine ligase modifier subunit)
- GEM (GTP binding protein overexpressed in skeletal muscle)
- CYP2D6 (cytochrome P450 family 2 subfamily D member 6 (gene/pseudogene))
- CCND1 (cyclin D1)
- CNOT7 (CCR4-NOT transcription complex subunit 7)
- NOS2 (nitric oxide synthase 2)
- SOD2 (superoxide dismutase 2)
- ATF3 (activating transcription factor 3)
- PARP1 (poly(ADP-ribose) polymerase 1)
- GSR (glutathione-disulfide reductase)
- ABCC1 (ATP binding cassette subfamily C member 1 (ABCC1 blood group))
- ATM (ATM serine/threonine kinase)
- SH3YL1 (SH3 and SYLF domain containing 1)
- CXCL2 (C-X-C motif chemokine ligand 2)
- MMP3 (matrix metallopeptidase 3)
- BCL2 (BCL2 apoptosis regulator)
- BMP2K (BMP2 inducible kinase)
- SPHK1 (sphingosine kinase 1)
- DNASE1 (deoxyribonuclease 1)
- PLG (plasminogen)
- INHBE (inhibin subunit beta E)
- TUSC3 (tumor suppressor candidate 3)
- ABCC2 (ATP binding cassette subfamily C member 2)
- RELA (RELA proto-oncogene, NF-kB subunit)
- FLRT2 (fibronectin leucine rich transmembrane protein 2)
- FGF12 (fibroblast growth factor 12)
- ACO2 (aconitase 2)
- LGR5 (leucine rich repeat containing G protein-coupled receptor 5)
- ANXA3 (annexin A3)
- TNC (tenascin C)
- UNG (uracil DNA glycosylase)
- MMP1 (matrix metallopeptidase 1)
- MAPK3 (mitogen-activated protein kinase 3)
- NQO1 (NAD(P)H quinone dehydrogenase 1)
- IGFBP2 (insulin like growth factor binding protein 2)
- HIF1A (hypoxia inducible factor 1 subunit alpha)
- ADAM19 (ADAM metallopeptidase domain 19)
- CPNE8 (copine 8)
- TGFB1 (transforming growth factor beta 1)
- MAPK1 (mitogen-activated protein kinase 1)
- TLR4 (toll like receptor 4)
- SLK (STE20 like kinase)
- MYO6 (myosin VI)
- TFRC (transferrin receptor)
- NRP1 (neuropilin 1)
- MCL1 (MCL1 apoptosis regulator, BCL2 family member)
- UGT2B17 (UDP glucuronosyltransferase family 2 member B17)
- HMOX1 (heme oxygenase 1)
- ACADM (acyl-CoA dehydrogenase medium chain)
- EIF2AK3 (eukaryotic translation initiation factor 2 alpha kinase 3)
- KCNH2 (potassium voltage-gated channel subfamily H member 2)
- GOT1 (glutamic-oxaloacetic transaminase 1)
- MBP (myelin basic protein)
- SLC2A3 (solute carrier family 2 member 3)
- DACT1 (dishevelled binding antagonist of beta catenin 1)
- FGFR1 (fibroblast growth factor receptor 1)
- ALAS1 (5'-aminolevulinate synthase 1)
- ABCG2 (ATP binding cassette subfamily G member 2 (JR blood group))
- ARHGEF7 (Rho guanine nucleotide exchange factor 7)
- PNPLA3 (patatin like domain 3, 1-acylglycerol-3-phosphate O-acyltransferase)
- CTSL (cathepsin L)
- ADCY7 (adenylate cyclase 7)
- CYP2C8 (cytochrome P450 family 2 subfamily C member 8)
- NAT2 (N-acetyltransferase 2)

Gene list: Color Vision Defects
Link: http://ctdbase.org/detail.go?type=disease&acc=MESH:D003117
